Anxiety Generalized
Homo sapiens, Harmonizome dataset DisGeNET Gene-Disease Associations

Link: https://www.disgenet.org/browser/0/1/0/C0262376
Set type: disease
Association: gene-disease associations curated from genetic association studies
Measurement: genetic association by data aggregation from genome-wide association and other genetic association studies

Genes (11):
APP, DDX53, SLC6A4, COMT, GAD1, DRD2, SLC6A3, WASF3, PSEN1, WASF2, GDNF
